FIG4 (Homo sapiens): relations recorded in curated interaction databases

FIG4 interacts with ANK1 (IntAct/BioGRID) [PMID 28514442, 33961781]; APP (BioGRID) [PMID 26125944]; ATG9A (BioGRID) [PMID 34369648]; BRCA2 (BioGRID) [PMID 27433848]; CAPZB (BioGRID) [PMID 35271311]; CMAS (BioGRID) [PMID 26186194]; CSPP1 (BioGRID) [PMID 33961781]; CUL4A (BioGRID) [PMID 32235678]; GORASP2 (IntAct/BioGRID) [PMID 32296183]; HNF4A (BIND) [PMID 14988562]; KIF20A (BioGRID) [PMID 31586073]; KIF23 (BioGRID) [PMID 31586073]; MYO18A (BioGRID) [PMID 26186194]; NPTN (BioGRID) [PMID 33961781]; PIKFYVE (IntAct/BioGRID) [PMID 26186194, 28514442, 32583743, 33961781, 35271311]; POLR1F (BioGRID) [PMID 26186194]; PRKN (BioGRID) [PMID 35256949, 35509820]; PSME1 (BioGRID) [PMID 33961781]; PTCH1 (BioGRID) [PMID 26885983]; PTGES3 (BioGRID) [PMID 33961781]; RAB7A (BioGRID) [PMID 34432599]; SNX27 (IntAct/BioGRID) [PMID 28514442]; TAF1 (BIND) [PMID 12808131]; VAC14 (IntAct/BioGRID) [PMID 19037259, 26186194, 28514442, 32296183, 33961781]; YEATS4 (BioGRID) [PMID 33961781].
FIG4 is in a complex with PIKFYVE (CORUM) [PMID 26405034]; SNCAIP (CORUM) [PMID 26405034]; VAC14 (CORUM) [PMID 18950639].